Organism: Gallus gallus
Source: Gene Ontology annotations
Aspect: molecular function
Evidence codes: IEA electronic annotation

Genes annotated directly: enables, IEA (4):
SIK1, CRTC1, ATF2, ATF4

GO term: cAMP response element binding protein binding
Binding to a cAMP response element binding protein (a CREB protein).
Identifier: GO:0008140
Synonyms: 3',5' cAMP response element binding protein binding; 3',5'-cAMP response element binding protein binding; adenosine 3',5'-cyclophosphate response element binding protein binding; CREB binding; cyclic AMP response element binding protein binding
Parent terms: is a DNA-binding transcription factor binding
